# Keratinocytes

Organism: Homo sapiens
Source: PanglaoDB
Organ: Skin
Germ layer: Mesoderm

Canonical markers (40):
- AQP3 (aquaporin 3 (Gill blood group))
- CALML5 (calmodulin like 5)
- CCL2 (C-C motif chemokine ligand 2)
- CD24 (CD24 molecule)
- DMKN (dermokine)
- DSC3 (desmocollin 3)
- ENTPD2 (ectonucleoside triphosphate diphosphohydrolase 2)
- FLG (filaggrin)
- FST (follistatin)
- GJB3 (gap junction protein beta 3)
- IL13RA1 (interleukin 13 receptor subunit alpha 1)
- IRF3 (interferon regulatory factor 3)
- IVL (involucrin)
- KRT1 (keratin 1)
- KRT10 (keratin 10)
- KRT14 (keratin 14)
- KRT15 (keratin 15)
- KRT17 (keratin 17)
- KRT36 (keratin 36)
- KRT5 (keratin 5)
- KRT84 (keratin 84)
- LAMC2 (laminin subunit gamma 2)
- LCN2 (lipocalin 2)
- LGALS7 (galectin 7)
- NGFR (nerve growth factor receptor)
- PKP1 (plakophilin 1)
- PKP3 (plakophilin 3)
- PLEC (plectin)
- REL (REL proto-oncogene, NF-kB subunit)
- RIPK4 (receptor interacting serine/threonine kinase 4)
- S100A14 (S100 calcium binding protein A14)
- SBSN (suprabasin)
- SFN (stratifin)
- SGPP1 (sphingosine-1-phosphate phosphatase 1)
- SIRT7 (sirtuin 7)
- SPRR1A (small proline rich protein 1A)
- SPRR1B (small proline rich protein 1B)
- TFAP2A (transcription factor AP-2 alpha)
- TGM1 (transglutaminase 1)
- TRIM29 (tripartite motif containing 29)

Other markers (8):
PI3 ANXA8 CXCL1 ICAM1 KRT16 KPRP LAMA5 FGF5
